response to lipid hydroperoxide
Bos taurus, Gene Ontology annotations

Any process that results in a change in state or activity of a cell or an organism (in terms of movement, secretion, enzyme production, gene expression, etc.) as a result of a lipid hydroperoxide stimulus. Lipid hydroperoxide is the highly reactive primary oxygenated products of polyunsaturated fatty acids.

Identifier: GO:0006982
Synonyms: response to LHPO
Parent terms: is a response to hydroperoxide; is a response to lipid
Child terms with annotated genes: cellular response to lipid hydroperoxide (1)
Aspect: biological process
Evidence codes: IEA electronic annotation

Genes annotated directly (1):
- APOA4 (apolipoprotein A4): involved in, IEA

Further genes annotated to more specific terms (1):
MGST1
